Organism: Homo sapiens
Source: MSigDB 2026.2.Hs, GO biological process

Members (6):
CARTPT, NAPEPLD, NMU, NPSR1, NPY2R, PYY

Gene set: GOBP_NEGATIVE_REGULATION_OF_EATING_BEHAVIOR
negative regulation of eating behavior
Exact source: GO:1903999
